Set: Kikuchi disease
Species: Homo sapiens
Database: Enrichr library Rare Diseases AutoRIF Gene Lists
Set type: genes associated with a disease
Resource: https://amp.pharm.mssm.edu/geneshot/

Genes (102):
ABO, ACE, ADM, AIDA, ALK, APOE, APP, AQP4, ASL, BAX, BCR, BDNF, C3, CAD, CAPS, CASP3, CCL2, CCL4, CCL5, CCR7, CD14, CD19, CD2, CD33, CD34,
CD38, CD4, CD40, CD44, CD5, CD68, CD7, CEACAM5, COIL, CRP, CTLA4, CYP2E1, DST, EGFR, ERBB2, ESD, FAS, FASLG, FGF2, FOS, FOXP3, GAA, GAN, GIP, GZMB,
HBA1, HCCS, HGF, HLA-A, HLA-B, HLA-DPB1, HLA-DRB1, HMOX1, HP, ICAM1, IDE, IL10, IL13, IL17C, IL6, ITCH, KIT, KL, LBP, MIP, MKI67, MMD, MPO, MYC, NMS,
NODAL, NOS3, NTM, PCNA, PDC, PKD2, PRKN, PTGS2, REN, RHO, SCT, SRI, TG, TGFB1, TIA1, TLE5, TLR2, TLR4, TLR9, TNF, TOP2A, TP53, TSC2, TTPA, VEGFA,
WNT5A, WT1
